Compound: Fluindione
Species: Homo sapiens
Database: DSigDB
Evidence: text mining of abstracts

Genes named with it (2):
- PRSS53 (serine protease 53): PMID 22130800, 22149257, 22149257, 21883387, 24337438
- CYP2C8 (cytochrome P450 family 2 subfamily C member 8): PMID 22130800, 22130800, 22149257, 22149257, 22149257, 21883387
